Organism: Homo sapiens
Source: Harmonizome dataset Phosphosite Textmining Biological Term Annotations
Set type: biological term
Association: protein-biological term associations by occurrence of biological term in abstracts of publications describing phosphosite on protein
Measurement: association by text-mining

Genes (71):
- NR3C1 (nuclear receptor subfamily 3 group C member 1)
- TH (tyrosine hydroxylase)
- EGR1 (early growth response 1)
- ESR1 (estrogen receptor 1)
- ACLY (ATP citrate lyase)
- CNN3 (calponin 3)
- MAPK1 (mitogen-activated protein kinase 1)
- H3-3A (H3.3 histone A)
- PLAU (plasminogen activator, urokinase)
- CALM1 (calmodulin 1)
- MAPK3 (mitogen-activated protein kinase 3)
- PDC (phosducin)
- DCK (deoxycytidine kinase)
- EGFR (epidermal growth factor receptor)
- PLA2G4A (phospholipase A2 group IVA)
- RPS6KA1 (ribosomal protein S6 kinase A1)
- EEF1B2 (eukaryotic translation elongation factor 1 beta 2)
- NEFM (neurofilament medium chain)
- LNPEP (leucyl and cystinyl aminopeptidase)
- PRKCB (protein kinase C beta)
- NCF1 (neutrophil cytosolic factor 1)
- PFKL (phosphofructokinase, liver type)
- SRC (SRC proto-oncogene, non-receptor tyrosine kinase)
- PITPNA (phosphatidylinositol transfer protein alpha)
- ZAP70 (zeta chain of T cell receptor associated protein kinase 70)
- DSTN (destrin, actin depolymerizing factor)
- SLC6A2 (solute carrier family 6 member 2)
- RAF1 (Raf-1 proto-oncogene, serine/threonine kinase)
- CHRNG (cholinergic receptor nicotinic gamma subunit)
- MAP3K1 (mitogen-activated protein kinase kinase kinase 1)
- EIF4EBP1 (eukaryotic translation initiation factor 4E binding protein 1)
- ACE (angiotensin I converting enzyme)
- HLA-B (major histocompatibility complex, class I, B)
- MYOD1 (myogenic differentiation 1)
- MARCKS (myristoylated alanine rich protein kinase C substrate)
- IRS1 (insulin receptor substrate 1)
- EEF1D (eukaryotic translation elongation factor 1 delta)
- HLA-A (major histocompatibility complex, class I, A)
- BCKDHA (branched chain keto acid dehydrogenase E1 subunit alpha)
- HSPB1 (heat shock protein family B (small) member 1)
- SPTBN1 (spectrin beta, non-erythrocytic 1)
- ODC1 (ornithine decarboxylase 1)
- PPP1R3A (protein phosphatase 1 regulatory subunit 3A)
- INSR (insulin receptor)
- IL2RA (interleukin 2 receptor subunit alpha)
- PRKD1 (protein kinase D1)
- PTPRA (protein tyrosine phosphatase receptor type A)
- MAP2K1 (mitogen-activated protein kinase kinase 1)
- CEACAM1 (CEA cell adhesion molecule 1)
- NHERF1 (NHERF family PDZ scaffold protein 1)
- IGFBP1 (insulin like growth factor binding protein 1)
- GAP43 (growth associated protein 43)
- DNM1 (dynamin 1)
- SELP (selectin P)
- LIPE (lipase E, hormone sensitive type)
- CSNK2B (casein kinase 2 beta)
- MYBL2 (MYB proto-oncogene like 2)
- CD74 (CD74 molecule)
- GP1BB (glycoprotein Ib platelet subunit beta)
- SLC6A4 (solute carrier family 6 member 4)
- HMGN2 (high mobility group nucleosomal binding domain 2)
- CRYAB (crystallin alpha B)
- ECE1 (endothelin converting enzyme 1)
- VIM (vimentin)
- GRIA1 (glutamate ionotropic receptor AMPA type subunit 1)
- PDIA6 (protein disulfide isomerase family A member 6)
- BLVRA (biliverdin reductase A)
- SLC9A1 (solute carrier family 9 member A1)
- SLC2A4 (solute carrier family 2 member 4)
- VASP (vasodilator stimulated phosphoprotein)
- CNN1 (calponin 1)

Gene list: 32p-labeled
